Organism: Homo sapiens
Source: Harmonizome dataset COMPARTMENTS Text-mining Protein Localization Evidence Scores 2025
Set type: cellular component
Association: protein-cellular component associations from automated text-mining of biomedical literature
Measurement: association by text-mining

Genes (985):
DHFR, RPS10, MORN1, UPRT, DNAAF2, DHFR2, CRPPA, ATAD1, SCGB1D2, SHLD1, GABARAPL2, GABARAPL1, HSPD1, DERL1, CETN1, ABCB4, ALAD, HSD17B8, RPL4, KDELR1, CSE1L, HSPA4, TARS3, UBP1, AARS1,
TARS2, MYOF, DHODH, FDXR, CD99, WIPI1, LIPK, TARS1, IARS2, YME1L1, LIPJ, CARS1, SARS2, IARS1, CARS2, TAMALIN, SARS1, GLRX, FDPS, IL18RAP, MYBPH, DHPS, ADSL, PARS2, FECH,
GGPS1, COASY, QARS1, MST1R, RPL36, ERV3-1, ERVFRD-1, NFS1, FRRS1L, AKR1C2, LMF1, AGRN, CPOX, CETN2, KARS1, EEF2, UFD1, HMBS, CORO7-PAM16, FBF1, PLA2G15, ERVW-1, VCP, HSP90AA1, WARS2,
LIAS, PTGS1, ACSS1, OXSM, UROD, ATG3, SUB1, ELOA, XRCC5, WARS1, NARS2, TMEM115, PPOX, YARS2, PANK1, EPRS1, TBL1X, SLC5A7, CLPB, RAB5A, UROS, PTP4A2, CLPP, MAPK15, TPI1,
EARS2, NARS1, DNAJB1, ACSS2, PDF, ART5, FMN2, DNAH8, CDIPT, PKM, HSP90AB1, TOMM40, PFN4, HAGH, PFN3, LOC102724560, PHKA2, TBX22, MYC, BAG1, GORASP2, MYH14, XPO1, SORT1, ATG7,
IFNG, PANK2, TYMS, SERPINF2, CLPS, PIKFYVE, VARS2, DTD1, PFN1, RAB5B, RAB5C, HARS1, HSPB6, VARS1, HM13, RPS9, RAB6A, AARS2, MARS1, YARS1, KAT2A, WIPI2, ADCY10, RAB11A, SAMM50,
MARS2, DBI, SP100, PIK3C3, RPS2, ACO2, TXNRD3, LINS1, PRDX2, EIF2S1, EPS15, PGK2, GLO1, GAPDH, GOLGA4, PARL, LARS1, MYOC, NME2, TAMM41, HIGD1C, CALM3, HSPA1A, NEK1, GAPDHS,
PROC, ACO1, HSPA2, ATG12, QTRT1, PLPBP, CALML3, PIGB, TMEM102, LARS2, KAT2B, DHX9, ZNF395, SEC61A1, MICOS13, CALML4, CALML6, CALML5, H2BC21, NUBP2, PXDNL, PXDN, MXRA8, VPS45, GSR,
DPAGT1, SPAG17, AP5B1, NFU1, DNLZ, GFM1, RPS5, HSPA1B, CHKA, USP1, H6PD, CS, LYRM4, RPL11, URM1, HACD1, MAGEH1, MYO1B, GYPE, CEPT1, ACSM1, MAF1, DNAJC5, ENO1, ADCY9,
MYL1, IDI1, MCAT, PIGV, TXNL1, FMN1, SCARB1, CD8A, AASDHPPT, CTSL, NEDD8, DNM1L, HSPE1, CCNL2, RPL14, NEK4, KDELR2, SLCO6A1, LCN8, YBEY, FPGS, MORC1, UBL4A, ACLY, AIMP1,
LAGE3, LAP3, GLRX5, ALG14, PMS1, ISCU, SPINK1, RPS8, GEMIN6, PANX2, BTN3A1, PCSK6, GNLY, POLA1, PLP1, CRYZ, GNG8, ATG5, GNPDA1, ACKR1, CD4, H4C7, PPY, PDHB, RAB1A,
CHIT1, UBA1, RARS2, NDST1, GLRX2, RPL15, CD36, H4C15, TCP1, PIK3R4, KLK6, LDLR, MED6, CLTCL1, EEF1A1, GLRX3, ABCE1, DNM2, GOLPH3, IDH2, SCARB2, ABCB1, COL4A5, PKLR, COQ5,
RPS11, RPS13, ULK1, H2AZ1, PIGL, SECISBP2, TAAR6, STIP1, CLTC, RPL22, CYCS, PLEK, PGP, MOSPD3, OSGEP, KLHL8, LIPT1, ATPAF1, PLEK2, RACK1, EEF1B2, KDELR3, IDH1, ELAC2, H2AC20,
PRPF40A, KCNF1, TMED6, TP53RK, RAB1B, H2AC19, PALM3, CEP250, PIK3CG, SLC9D1, OSGEPL1, CHIA, STX6, CD9, BSG, DGAT1, FDFT1, GPR180, POU2F3, ATG14, TWNK, RPS19, HSPA5, GATB, PIGW,
PPCS, CLSTN1, ACP3, COL4A4, FOS, RPS3, PIK3CB, ZUP1, SLC35A3, GRPEL1, IMPDH2, FASTKD3, SPAG1, PRKG1, PIK3CA, RPS17, SCFD1, HLCS, PIGK, VAC14, GOT2, PGM3, HMGCR, PANX3, HYPK,
ALG13, SSBP1, L1CAM, TUB, CLPTM1, UBA52, STX12, OPN1LW, MVK, CTDSP1, CHKB, SLC39A1, ENO2, TCF7L1, SASS6, TIMM17A, PMCH, PGK1, OR2T10, NKTR, HDAC9, LOC107987479, TNF, PMVK, ACP4,
TPK1, GALT, UCHL3, H3-4, EIF2AK4, HSP90B1, HEPH, HOMER1, SHMT1, LRRC8E, CCNI, H3-3B, KEL, LDHD, IDE, NMD3, H3-7, H3C13, H3-5, DNPEP, CTU1, DYNLL1, ROM1, GLYATL1, PYDC1,
SLC20A1, GCH1, RAP2A, PMFBP1, TXN2, BCKDK, KCNG1, H3C7, LRRC8B, HID1, LRRC8D, TFAP2A, ATP5IF1, IL10, LRRC8C, ELOC, GNPNAT1, DARS2, LMLN, RARS1, CHCHD5, PIGZ, MTFMT, TOMM22, RPL6,
KEAP1, SLC35B1, VPS51, OGDH, SYCP2, CENPA, NUCB1, PPIL2, SHMT2, DDX6, ARL6IP4, ABCB7, MORN3, POLR2J, ELOB, CDK7, OCA2, KCNH2, RCC1, CYTH1, PI3, EXO1, ISCA2, PPA1, TMED5,
GMPS, NCOR2, MMS19, MRPS7, S100A9, TPX2, EEF1A2, SELENOT, MIER1, LOC112694756, COL4A3, SLC25A15, DLL3, EEFSEC, CLPX, STX5, TIMM50, RAB2A, PRDX5, HDAC3, STAT6, KLHL2, TMED4, NUF2, ICAM1,
ISCA1, UFM1, ERGIC2, ENTPD3, P4HB, PI4KB, PPP5C, R3HCC1L, RB1CC1, MAPK1, SCLY, GPN1, GRID1, WDR45B, CYB5B, ENTPD8, YKT6, PRDX1, FABP1, CNTLN, YBX3, CST2, CPB1, DNAJB4, FKBP2,
ICMT, CCL13, CYB5A, RAD51, TMED7, VPS39, SEC14L3, TMEM11, SLC38A3, SPTLC1, STX16, CTDP1, COQ2, CTRB2, BTN3A3, HSPA9, WDR7, FAM20C, MCU, PRDM7, METAP1, AKTIP, CTRB1, PHGDH, NAPSA,
DNM1, OR14J1, GABARAP, RPL5, BTNL9, NEK2, ETNK2, TPR, TSFM, IMMT, CISD3, CNOT1, VPS26A, TOX4, TEP1, CD81, FOXM1, NCF4, TMEM41B, MYB, TPT1, ATRX, PRPF40B, GPX2, PPP3R1,
CHCHD4, PDSS1, ABCC2, GPX3, CTSC, TRDMT1, FAH, PAICS, SHKBP1, BTN3A2, AP2A2, LCMT2, DPM1, CEMP1, MYL12B, EEA1, AASDH, F9, CMPK1, FICD, SEC62, ATP12A, ATP4A, TRAPPC3, DLAT,
TOP2A, FBL, SEC24B, MOSPD2, MLH1, IKBKG, SYVN1, TUBA4A, PNPLA1, MOB1A, VPS29, FIS1, NPLOC4, NUBPL, LRRC8A, SELENOK, LOX, AUH, GPX6, VPS11, HSCB, GPX5, GPX8, NDC80, MORN5,
GPX7, CENPV, INAFM1, ORC5, SPAG6, HPRT1, SRSF12, TUBB, MIPEP, CST4, LOC102724197, UQCRFS1, RHCE, GFER, FASTK, PFDN1, SOAT1, SLC9A3, CTRL, ITPR1, MIEF2, PROP1, PANX1, TOP2B, PTGES3,
GBE1, CAPN7, PPT1, ACOX1, SEC11C, ITPR3, SPO11, EMP1, POLR2K, BECN1, TPPP, H2AX, FASTKD4, HLA-DRB5, CBLN1, PEX10, PCSK4, CYP2C19, HCCS, POFUT2, KLK15, POLK, BTNL3, TSPYL2, NAT8,
BTN2A2, INPP4A, DNAJC19, PIGA, ALG1, CDK11A, PGAP1, GSTM1, AHSA1, TBX1, YOD1, TGFBRAP1, TP53, ACSL6, PPIG, TPO, ERMAP, PFDN2, FKBP3, UBA3, PHEX, FASTKD1, SCAI, SNAP29, WDR45,
BTNL8, PEX19, ALG5, CIAO3, GYPC, PIGM, CD44, TRMU, CYP2C9, MDN1, PEX12, FMC1-LUC7L2, SIRT2, GK2, CHD7, EGF, VPS35, TPCN1, ALDH5A1, KLHL20, VPS8, HHIPL2, UVRAG, ZNG1E, UQCR11,
RPL23A, CC2D1A, SENP3, SLC35A2, LRPAP1, ALG11, CMC2, TTC7A, AGBL2, SDHA, TLR2, FASTKD2, TUBB2A, TK2, ISY1-RAB43, MLC1, UQCR10, APOA5, SKP1, TRAP1, KLK11, ACOX2, NVL, MTOR, H1-0,
BTN1A1, ULK2, INPP5K, PIP5K1B, CIMAP1D, ATG10, PITPNA, PRELID1, ATG101, ABCD2, ARL2, ARF1, PIGT, TIMM44, UNK, SEC14L2, CDK10, KLHL13, INS, CCNH, KRT37, EMP3, FKBP1A, PPP6C, IL6,
RHD, MRPS22, QRSL1, UQCRC1, UQCRH, IL18, RAB18, PPIAL4A, COL18A1, COQ7, PCK2, BTN2A1, DDX49, DNAJC10, LGALS4, SARAF, SMARCA2, DYRK4, CYBC1, PPIB, ABCF1, CYS1, SEL1L2, KLHL12, MYL9,
POLR2A, ETNK1, NOCT, TTR, MND1, FXN, HACD4, RPL35, PEMT, ACACA, CYP3A4, PLPP6, STUB1, MYO5A, PTK2B, MYL2, PFKM, IL4, PRKACG, STX19, XIAP, PTGES2, PRKCA, VDAC1, PRKACB,
HMMR, BATF, STX18, ACBD3, MPZ, NTPCR, MYO1D, UBE2Z, NUDT2, STOM, JPH1, IL2, FDX1, PCNX4, ABT1, SEC13, PEG3, POLN, POLR1B, OSBPL2, LIPM, ENTPD1, FPGT, APP, FGB,
PCTP, SKA2, OTUB1, PDHX, IL1B, CCNP, PEX2, MYCBP, POLR2I, LAMP1, MYD88, SLC25A1, PIK3C2B, HACD2, SLC17A1, CACYBP, MYO1E, CAMK2G, DOCK6, EXOSC8, ANKRD16, FXYD1, CTSS, NEK3, ADCY8,
TLR9, DYRK1A, DHX16, EMC1, VPS4A, TFDP3, COX11, COQ9, ZDHHC14, VPS16, CLSTN2, PSMD2, ETFA, GBP2, SELENOV, DPP3, SLC11A2, LDHAL6A, PCNA, TLR4, ALG3, VMP1, LCLAT1, CXCL10, PIGO,
SPCS3, TTC1, PPIL6, REXO2, POLE2, PSMD5, UBE2D1, MCMBP, SDF4, EIF1B, MTHFD1, SELENOS, ACSL5, PLEKHA3, AKT1, HCFC2, GZMB, UGGT2, PAH, RNF148, CUL3, TRIM17, MYO5C, GK, MBOAT2,
PLSCR4, BCKDHA, ZDHHC2, PDXK, MYO5B, MBTPS2, ATG13, LDHAL6B, ACAA1, ATG16L1, WASL, LYRM9, AEBP1, PLCB1, VPS13A, HSPA8, APEX1, TBCE, CCL5, ANK1, FAU, STIL, EPN3, VPS53, MSRB1,
CLK3, ATP5MC2, MFF, EPS15L1, ITSN1, SSNA1, ZNF787, CCNF, AGO2, RAD50, ACSF3, SCD, TMC6, SELENOP, EPN2, DACT1, EIF4E2, ARG2, RCE1, SNRPA, WAS, AURKB, LYN, NEXN, BFSP2,
NFKB1, HACD3, APEH, AP2M1, METAP2, POLR1D, MRPL37, PITRM1, SOD2, CIAO2B

Gene set: Apicoplast
The plastid organelle found in apicomplexans. (Gene Ontology, GO_0020011)
Link: http://amigo.geneontology.org/amigo/term/GO:0020011
